GO term: transcription corepressor activity
Species: Candida tropicalis MYA-3404
Database: Gene Ontology annotations
Description: A transcription coregulator activity that represses or decreases the transcription of specific gene sets via binding to a DNA-binding transcription factor at a specific genomic locus, either on its own or as part of a complex. Corepressors often act by altering chromatin structure and modifications. For example, one class of transcription corepressors modifies chromatin structure through covalent modification of histones. A second class remodels the conformation of chromatin in an ATP-dependent fashion. A third class modulates interactions of DNA-bound DNA-binding transcription factors with other transcription coregulators.
Identifier: GO:0003714
Synonyms: transcription co-repressor activity
Parent terms: is a transcription coregulator activity
Aspect: molecular function
Evidence codes: IEA electronic annotation

Genes annotated directly (3):
- URE2 (Ure2p): enables, IEA
- RGT1 (Rgt1p): enables, IEA
- PEX14 (Pex14p): enables, IEA
